ceh-30 (Homeobox protein ceh-30)
Caenorhabditis elegans, ChIP-Atlas target genes

Method: ChIP-seq peaks within 1 kb of the transcription start site, averaged over public experiments; at most 1,000 genes are listed

Genes ranked by mean peak score (94):
- Y57G11C.8 (Cyclin N-terminal domain-containing protein)
- C55C3.8 (Protein kinase domain-containing protein)
- C26H9A.3 (Transcriptional regulator)
- srv-21 (G-protein coupled receptors family 1 profile domain-containing protein)
- F39E9.14 (uncharacterized protein)
- Y80D4G.2 (DUF3955 domain-containing protein)
- clec-9 (C-type LECtin)
- Y71A12B.12 (Protein zer-1 homolog;Protein zyg-11 homolog B)
- frm-5.2 (FERM domain (protein4.1-ezrin-radixin-moesin) family)
- trf-2 (MATH domain-containing protein)
- Y62E10A.3 (Major sperm protein)
- clec-47 (C-type lectin domain-containing protein)
- Y57G11C.1130 (uncharacterized protein)
- sre-47 (Serpentine Receptor, class E (Epsilon))
- Y8A9A.2 (Flo11 domain-containing protein)
- srt-28 (G protein-coupled receptor;Serpentine Receptor, class T)
- C24B9.3 (VWFA domain-containing protein)
- egas-1 (EGF-like domain-containing protein)
- srh-246 (Serpentine Receptor, class H)
- nhr-12 (Nuclear hormone receptor family member nhr-12;Nuclear receptor)
- R04B5.6 (Sorbitol dehydrogenase)
- snf-7 (Transporter)
- Y51B9A.5 (Ovule protein)
- ZK1053.2 (uncharacterized protein)
- clc-23 (Transmembrane 9 superfamily member)
- srd-43 (Serpentine Receptor, class D (Delta))
- nhr-87 (Nuclear Hormone Receptor family)
- nhr-146 (Nuclear Hormone Receptor family)
- ugt-24 (UDP-glucuronosyltransferase)
- C49A9.6 (MATH (Meprin-associated Traf homology) domain containing)
- T13G4.4 (Hcy-binding domain-containing protein)
- C53C11.4 (uncharacterized protein)
- srz-32 (Serpentine Receptor, class Z)
- Y47H10A.4 (Decapping nuclease)
- str-52 (7TM_GPCR_Srx domain-containing protein)
- srbc-20 (Serpentine Receptor, class BC (Class B-like))
- cka-2 (Choline kinase A2)
- pck-2 (Phosphoenolpyruvate carboxykinase)
- K08D8.1 (DUF4887 domain-containing protein)
- soem-1 (Protein soem-1)
- fbxa-75 (DUF38 domain-containing protein)
- K08D8.6 (CUB-like domain-containing protein;CUB_2 domain-containing protein)
- sdz-19 (SKN-1 Dependent Zygotic transcript)
- rgs-8.2 (RGS domain-containing protein)
- Y87G2A.25 (uncharacterized protein)
- rgs-8.1 (RGS domain-containing protein)
- K08E7.8 (Leucine-rich repeat domain-containing protein)
- C02F5.12 (Putative zinc finger protein C02F5.12)
- Y62H9A.7 (ORF12)
- C04A11.5 (Oligoendopeptidase F)
- unc-82 (Protein kinase domain-containing protein)
- snt-5 (C2 domain-containing protein)
- dpm-1 (Dolichol-phosphate mannosyltransferase subunit 1)
- Y53G8B.2 (Acyltransferase)
- cdk-14 (Protein kinase domain-containing protein)
- tyr-5 (Tyrosinase copper-binding domain-containing protein)
- arrd-24 (Arrestin C-terminal-like domain-containing protein)
- srx-115 (7TM GPCR serpentine receptor class x (Srx) domain-containing protein)
- Y1A5A.1 (LIM zinc-binding domain-containing protein)
- C36E8.6 (uncharacterized protein)
- R11.4 (Cytochrome C oxidase subunit II)
- clec-223 (C-type lectin domain-containing protein)
- eelo-2 (Peptidase M3A/M3B catalytic domain-containing protein)
- Y43F8B.20 (T20D4.11-like domain-containing protein)
- rps-20 (Small ribosomal subunit protein uS10)
- ekl-4 (DNA methyltransferase 1-associated protein 1)
- sre-23 (Serpentine Receptor, class E (Epsilon))
- ints-8 (INTegrator complex Subunit homolog)
- eif-3.J (Eukaryotic translation initiation factor 3 30 kDa subunit)
- rps-28 (Small ribosomal subunit protein eS28)
- Y41D4B.4 (TPR-like protein)
- mig-38 (Abnormal cell migration protein 38)
- T02E1.2 (Fungal_trans domain-containing protein)
- F40F11.3 (BOD1/SHG1 domain-containing protein)
- pbs-6 (Proteasome subunit beta type-1)
- fbxa-221 (F-box domain-containing protein)
- Y23H5B.3 (T20D4.11-like domain-containing protein)
- srsx-6 (G-protein coupled receptors family 1 profile domain-containing protein)
- asp-19 (Peptidase A1 domain-containing protein)
- irld-1 (Recep_L_domain domain-containing protein;Receptor L-domain domain-containing protein)
- F36A2.7 (Cytochrome c oxidase subunit 4)
- sri-5 (Serpentine Receptor, class H;Serpentine Receptor, class T)
- rsr-1 (PWI domain-containing protein)
- oac-12 (Acyl_transf_3 domain-containing protein)
- hsp-16.49 (Heat shock protein Hsp-16.48/Hsp-16.49)
- ZC506.1 (alpha-1,2-Mannosidase)
- set-4 (Histone-lysine N-methyltransferase Suv4-20)
- sec-15 (Exocyst complex component 6)
- C28G1.2 (Serpin domain-containing protein)
- T13C5.6 (Phosphatidic acid phosphatase type 2/haloperoxidase domain-containing protein)
- C14F11.7 (EB domain-containing protein)
- scpl-3 (CTD small phosphatase-like protein 3;FCP1 homology domain-containing protein)
- epn-1 (ENTH domain-containing protein)
- egl-1 (Programmed cell death activator egl-1)
